# VEGFA VEGFR2 signaling

Organism: Homo sapiens
Source: Harmonizome dataset WikiPathways Pathways 2024
Set type: pathway
Association: protein-pathway associations from curated pathways
Measurement: association by literature curation

Genes (430):
ABCF2, ABL1, ACACA, ACACB, ACKR3, ACOT9, ACP1, ACTG1, ADAM10, ADAM9, ADAMTS1, ADAMTS9, ADRB2, AFDN, AKT1, AKT1S1, ALB, ALDOA, AMOT, ANXA1, AP2A1, AP2S1, APOLD1, ARF4, ARF6,
ARHGEF15, ARMCX1, ARNT, ARPC5L, ARRB2, ASCC3, ATF2, ATF4, ATF6, ATP6V0D1, ATP6V1E1, BCAR1, BCL2, BCL2L1, BIN1, BIRC5, BMP10, BMP2, BMX, BRD4, BSG, CACNA2D1, CALR, CALU, CAMKK2,
CAPN2, CAPZB, CAV1, CBL, CCDC124, CCL2, CCN1, CCN2, CCND1, CCRL2, CCT7, CDC42, CDC42BPB, CDH5, CFL1, CGNL1, CHAC1, CLIC1, CLTC, CNP, COPG1, CREB1, CREBBP, CRIP2, CRK,
CSK, CSRP1, CSRP2, CTNNA1, CTNNB1, CTNND1, CXCL8, CYBB, CYCS, CYP2C8, DECR1, DHX29, DHX36, DKK1, DLL4, DNAJA1, DNAJB4, DNAJB9, DOK1, DPM1, DSC1, DUSP5, EEA1, EGR1, EGR3,
EIF2A, EIF2AK3, EIF3D, EIF3F, EIF3H, EIF4E, EIF4G1, EIF4G2, ELK1, ELOA, ELOC, ENG, EPB41, EPHA2, EPHB2, EPN1, EPRS1, EPS15, ERG, ERN1, ETS1, EWSR1, EZR, F3, FADD,
FAF1, FAM120A, FARSB, FAS, FBXW11, FGA, FGB, FGD5, FGG, FHL2, FHOD1, FJX1, FLII, FLNB, FLT1, FMNL3, FN1, FOXO1, FOXO3, FOXO4, FRS2, FSCN1, FUT1, FXR2, FYN,
GAB1, GAPDH, GATA2, GIGYF2, GIPC1, GJA1, GLUD1, GPC1, GPX1, GRB10, GRB2, GRSF1, GSK3B, HBD, HBEGF, HDAC1, HDAC4, HDAC5, HDAC7, HDAC9, HERPUD1, HGS, HLX, HMGB1, HRAS,
HSP90AA1, HSPA1A, HSPB1, HTRA1, HYOU1, ICAM1, IDH2, IER5, IGFBP3, IGFBP7, INPP4B, INPP5K, IQGAP1, ITCH, ITGAV, ITGB1, ITGB3, ITGB5, JAG1, JUN, KANK1, KATNAL2, KCNC3, KDR, KL,
LARP7, LDB2, LDHA, LIMK1, LMAN1, LRRC59, LRRFIP2, LUC7L, MAP2K1, MAP2K2, MAP2K3, MAP2K4, MAP2K6, MAP2K7, MAP3K5, MAPK1, MAPK12, MAPK14, MAPK3, MAPK8, MAPK9, MAPKAP1, MAPKAPK2, MAPKAPK5, MDM2,
MEF2C, MICAL2, MKNK1, MLST8, MMP10, MMP14, MMP2, MMRN2, MOV10, MTOR, MYH11, MYH9, MYL2, MYO1C, MYO6, NAP1L1, NAPA, NCF1, NCF2, NCK1, NDRG1, NEXN, NFATC1, NFATC2, NFKB1,
NFKBIA, NOS3, NOTCH4, NOX4, NR4A1, NR4A2, NR4A3, NRARP, NRP2, NUCLEOLIN, NUMB, OCLN, OCRL, P4HA2, P4HB, PABPC1, PAK1, PAK2, PBK, PBXIP1, PDE4DIP, PDIA6, PDPK1, PFN1, PGD,
PGF, PGK1, PIK3CA, PIK3R1, PIK3R2, PLA2G4A, PLA2G5, PLAU, PLAUR, PLCB3, PLCG1, PLOD3, PNP, PPM1G, PPP1CA, PPP2CA, PPP3CA, PRDX2, PRDX6, PRKAA1, PRKAA2, PRKCA, PRKCB, PRKCD, PRKCE,
PRKCI, PRKCZ, PRKD1, PRKD2, PRKG1, PRKRA, PRMT2IP, PRRC2C, PSMD11, PSMD4, PTGS2, PTK2, PTK2B, PTMA, PTPN1, PTPN11, PTPN14, PTPN6, PTPN9, PTPRJ, PTPRZ1, PXN, QKI, RAB11A, RAB37,
RAB4A, RAB5A, RAC1, RACK1, RAF1, RAP1A, RAP1B, RAPGEF1, RBM39, RCAN1, RCAN2, RCN1, RELA, RHOA, RHOC, RHOJ, RICTOR, RND1, ROCK1, ROCK2, RPL10A, RPL13A, RPL18A, RPL26, RPL27,
RPL5, RPL7, RPLP2, RPS11, RPS6, RPS6KA5, RPS6KB1, S1PR1, SARS1, SCUBE2, SDCBP, SDF2L1, SELE, SEMA6D, SET, SH2D2A, SH3BGRL3, SHB, SHC1, SHC2, SHROOM2, SIAH2, SLC25A11, SLC25A25, SLC2A14,
SLC7A1, SLC8A1, SMARCA2, SND1, SOD2, SPIRE1, SRC, SRF, SRP54, SRPK1, SSR3, SSR4, STAM, STAT1, STAT3, STAT6, STIP1, SYNJ1, TAL1, TAOK2, TBCA, TEAD4, TFAM, TFCP2, TKT,
TMEM170A, TMOD1, TMOD3, TMSB10, TMSB4X, TNFRSF10C, TNFRSF25, TNXB, TPCN2, TPM3, TPP1, TRAF3IP2, TRIP4, TRPC1, TRPC3, TUBA1C, TUBB8, TXN, TXNDC5, TXNIP, UBAP2L, USP10, VAV2, VCL, VEGFA,
VPS39, WASF1, YWHAE, ZC3H15, ZNF555

Link: https://www.wikipathways.org/pathways/WP3888.html
